PAPOLG (Homo sapiens): relations recorded in curated interaction databases

PAPOLG interacts with BACE2 (BioGRID) [PMID 33961781]; CCT8L2 (BioGRID) [PMID 33961781]; CIAO2A (BioGRID) [PMID 33961781]; CPSF6 (BioGRID) [PMID 35271311]; DCTN1 (IntAct/BioGRID) [PMID 26638075]; DHX29 (BioGRID) [PMID 22939629]; DNAI2 (BioGRID) [PMID 33961781]; DPF2 (BioGRID) [PMID 28533407]; H3-3A (BioGRID) [PMID 36089195]; H3-3B (BioGRID) [PMID 36089195]; HARS1 (BioGRID) [PMID 26344197]; HNRNPCL2 (BioGRID) [PMID 33961781]; HNRNPR (BioGRID) [PMID 26344197]; LRSAM1 (BioGRID) [PMID 33961781]; LZTR1 (IntAct/BioGRID) [PMID 20211142]; MYC (BioGRID) [PMID 36424410]; NFYA (IntAct/BioGRID) [PMID 20211142]; NLE1 (BioGRID) [PMID 37689310]; NPM1 (BioGRID) [PMID 21822216]; PCBD1 (IntAct/BioGRID) [PMID 20211142]; PLEKHA4 (BioGRID) [PMID 31091453]; PML (BioGRID) [PMID 34795231]; PRKCE (BioGRID) [PMID 33961781]; QKI (BioGRID) [PMID 33961781]; RARA (BioGRID) [PMID 21822216].
PAPOLG interacts with RBBP5 (BioGRID) [PMID 37689310]; RFXANK (BioGRID) [PMID 33961781]; RPS6KA1 (BioGRID) [PMID 33961781]; SNRNP40 (BioGRID) [PMID 37689310]; SPTB (BioGRID) [PMID 33961781]; TLK2 (IntAct) [PMID 33323470]; UBXN6 (BioGRID) [PMID 33961781]; ZFC3H1 (IntAct/BioGRID) [PMID 26496610, 33961781]; ZNRD2 (BioGRID) [PMID 33961781].